Organism: Homo sapiens
Source: miEAA, miRBase Seed family mature

microRNAs (5):
hsa-miR-548z, hsa-miR-548bb-3p, hsa-miR-548d-3p, hsa-miR-548h-3p, hsa-miR-548ac

microRNA set: AAAAACC
